Organism: Caenorhabditis elegans
Source: WormEnrichr library GO Biological Process 2018
Set type: genes annotated to a Gene Ontology biological process

Genes (30):
R09D1.13, cam-1, ver-4, F09G2.1, lin-18, egl-15, B0252.1, W03A5.1, kin-36, flor-1, vab-1, svh-2, daf-2, F09A5.2, let-23, kin-16, Y50D4B.6, W04G5.10, kin-23, old-1, R09D1.12, ver-3, ver-1, F11E6.8, old-2,
scd-2, kin-9, kin-30, kin-15, F59F5.3

Set: positive regulation of ERK1 and ERK2 cascade (GO:0070374)
